# MEF2B (myocyte enhancer factor 2B)

Organism: Homo sapiens
Source: ChEA3 tissue library, upper GI
Content: genes co-expressed with the factor in samples of this tissue

Co-expressed genes (300):
SINHCAFP1, RP11-288G3.3, MAP6D1, RP11-538P18.1, C22orf15, FOXJ1, RPL12P8, IFT70A, PTTG2, KIF19, SPAG1, RP11-454H13.1, RP11-330L19.1, RSPH9, PPIAL4F, RP11-365H23.1, ZSCAN1, PSENEN, RGS22, CFAP161, ENDOG, IGFL1, DNAI1, SPMIP6, CAPSL,
SPATA6, HLA-H, AC097523.1, LRRC10B, ZFHX2, RP11-336N8.3, CTD-3193K9.1, RLN2, TEKT3, TM7SF2, AC008264.4, RPL23AP57, RPS20P4, CLXN, CIMIP1, MNMIP1, RP11-229A12.2, C11orf16, IRX3, RPSAP12, SNX24, TCP11, SOX2, EVA1A, TMEM231,
WNT4, EPB41L4B, RPL35P5, AC006539.2, RPLP2P1, ZBBX, ALG1L1P, CHMP1A, RP13-235E23.1, RP11-340E6.1, RPSAP9, FBXL6, RPS26P15, RP11-175P19.2, SLC29A3, TMEM174, TMEM190, RPL29P2, C7orf57, ARMC3, RP11-481N16.1, NPM1P52, HSPE1P25, CIB4, LRRIQ1,
RSPH10B, HYDIN, RP11-21M7.2, ZNF859P, BEST4, KATNBL1P6, CFAP47, GS1-393G12.13, AC026348.1, H2BC16P, FAM86JP, GRAMD1C, PDCL3P4, DNAAF1, WDR54, EFHC1, CFAP91, POLD1, CFAP44, POU4F1, ADGB, DNAH7, CCDC17, SUGCT, LRRC71,
PLAC8, HDAC11, CD164L2, DRC3, RPL12P35, SCFD2, PYGO2, RPL19P18, AADAC, NEK5, RAPGEF4, FBXW9, RFX2, TMEM37, TEKT2, RP11-175B9.2, PEMT, KIF27, DNAH10, SLC16A6P1, NME5, CIMAP1B, CCDC78, DNAH9, AC127070.1,
AGR3, AL928654.7, GAS2L2, DYNLRB2, RP11-569D9.5, ALOX15, TAF1A, TBC1D31, LDLRAD1, PRSS30P, RP11-299L17.1, DRC2, RPL31P63, ANKRD66, ASXL2, TTC23L, DRC12, MRPL34, RP1, SAP30, STYXL2, PTRH1, EIF3EP1, RPL7AP11, CES4A,
RP11-244J10.1, AK9, RPL34P27, SERPINI2, CDHR4, CFAP100, CDHR3, KNDC1, BBOF1, DYNC2H1, UPK2, CES1, PARS2, AGBL4, MT1F, RPS3AP22, EVL, DEUP1, FXYD3, TMEM52, CA11, MSTO2P, CAPS, TIPE1, AKAP9,
CFAP210, DTHD1, B3GAT3, CFAP43, TRIM56, C8orf76, ERICH3, ZNF85, RGCC, BNIP3P1, CA8, TSR3, MAPK15, RP11-64D22.1, SLC27A2, CRIP1, RP11-162A23.5, EGLN1, ZMYND10, MAT1A, DLEC1, RABL2A, USP50, RPS23P10, CCDC170,
COMT, PNKD, TTC6, UBE2I, SLC7A2, SPAG6, TLCD4-RWDD3, RP11-57C13.5, DPY19L1, SRSF4, CPVL, SELPLG, ZNF296, APOO, KLHL17, DIO1, CMTM7, DNAH12, HOXC11, CLINT1, RP11-361M4.1, CELA3B, SNRPGP15, IPMK, RPS3AP47,
C11orf52, TPPP3, NUDC, RPL37P2, ATP6V1H, CLDN9, RP13-104F24.1, DPM3, C11orf65, AC016712.1, CFAP298, KDM8, HNF4G, PIH1D1, RP11-440K22.1, SAMD15, ART3, RP11-490K7.1, RP11-296O14.1, TMEM151B, ZNF32, NTRK1, ZNF607, KDF1, CTD-2315A10.2,
CEP57L1P1, OR10AE1P, CCDC136, CTC-448F2.3, OR6C4, ICA1L, RP11-93H12.3, USP43, RP11-678D18.1, RP11-2I17.1, RP11-501M7.1, AC245015.1, DRC1, RP11-570P14.1, RP11-451O13.1, RPL21P109, NTAN1P2, CD200R1L, RP11-432F4.2, TMEM253, ANKK1, SPATA3, NMU, RGPD2, VMA21,
ABCA13, RP13-75G22.1, MTND4P35, RP11-691N7.6, OTUD1, LRRC23, HOXA10, LAMTOR4, CFAP96, CIMIP2A, SLC22A10, CFAP70, TYSND1, PTPRA, GAPDHP39, PC, POLD2, CCDC181, SMIM22, MTFR1, CFAP57, RP11-134F2.7, CLN8, TEKT5, GCSAM
